Disease: male infertility
Species: Xenopus tropicalis
Database: Alliance of Genome Resources disease annotations
Description: The inability of the male to effect FERTILIZATION of an OVUM after a specified period of unprotected intercourse. Male sterility is permanent infertility.
Identifier: DOID:12336
Synonyms: male sterility; male sub-fertility; male subfertility
Parent terms: is a male reproductive system disease; is a infertility
Child terms with annotated genes: Sertoli cell-only syndrome (5); visceral heterotaxy 9 (1); visceral heterotaxy 10 (1); visceral heterotaxy 11 (1); spermatogenic failure (104); azoospermia (47); oligospermia (14); Asthenozoospermia (10); Teratozoospermia (13)
Evidence codes: IEA electronic annotation

Associated genes (22):
- slc6a14.2 (solute carrier family 6 member 14, gene 2): implicated via orthology, IEA based on SLC6A14 (Hsa)
- drc5 (dynein regulatory complex subunit 5): implicated via orthology, IEA based on Drc5 (Mmu)
- cenpa (centromere protein A): implicated via orthology, IEA based on CSE4 (Sce)
- slc6a14 (solute carrier family 6 member 14, gene 1): implicated via orthology, IEA based on SLC6A14 (Hsa)
- scnn1a (sodium channel, non voltage gated 1 alpha subunit): implicated via orthology, IEA based on Scnn1a (Rno)
- fkbp6 (FKBP prolyl isomerase family member 6): implicated via orthology, IEA based on Fkbp6 (Rno)
- dnaaf5 (dynein, axonemal, assembly factor 5): implicated via orthology, IEA based on Dnaaf5 (Mmu)
- cfap47 (chromosome X open reading frame 22): implicated via orthology, IEA based on Cfap47 (Mmu)
- LOC100497910 (thioredoxin): marker via orthology, IEA based on TXNDC8 (Hsa)
- smad1 (SMAD family member 1): marker via orthology, IEA based on Smad1 (Rno)
- fas (Fas cell surface death receptor): marker via orthology, IEA based on Fas (Rno)
- arl2bp (ARF like GTPase 2 binding protein): implicated via orthology, IEA based on Arl2bp (Mmu)
- ccdc146 (coiled-coil domain containing 146): implicated via orthology, IEA based on Ccdc146 (Mmu)
- cfap57 (cilia and flagella associated protein 57): implicated via orthology, IEA based on Cfap57 (Mmu)
- bscl2 (Berardinelli-Seip congenital lipodystrophy 2 (seipin)): implicated via orthology, IEA based on Bscl2 (Mmu)
- rnf114 (ring finger protein 114): marker via orthology, IEA based on RNF114 (Hsa)
- mthfr (methylenetetrahydrofolate reductase (NAD(P)H)): implicated via orthology, IEA based on MTHFR (Hsa)
- LOC100498068 (thioredoxin): marker via orthology, IEA based on TXNDC8 (Hsa)
- cnot7 (CCR4-NOT transcription complex subunit 7): marker via orthology, IEA based on Cnot7 (Rno)
- gpx3 (glutathione peroxidase 3): marker via orthology, IEA based on Gpx3 (Rno)
- kit (KIT proto-oncogene receptor tyrosine kinase): implicated via orthology, IEA based on Kit (Rno)
- adamts16 (ADAM metallopeptidase with thrombospondin type 1 motif 16): implicated via orthology, IEA based on Adamts16 (Rno)

Further genes annotated to more specific terms (147):
spink2, LOC100487305, acr.4, ccdc62, fshb, klhl10, ptprd, cep112, spata22, LOC100495973, LOC100487784, yipf5, mei1, dpy19l1, terb2, fancm, cfap54, zswim7, dnhd1, cfap91, ccdc163, usp9x, mov10l1, rbbp7, esrra,
cfap61, LOC101733280, tdrkh, tdrd9, meiob, LOC116411577, spef2, sycp2, septin12, rpl10, ccdc34, ptprf, dmpk, cdc42bpb, gcna, tsga10, cfap65, ube2r2, kash5, tex11, zpbp2, pmfbp1, terb1, m1ap, adgrg2,
cdc42bpg, sycp3, cfap45, tex15, mlx, cfap70, cfap251, nupr1, cdc42bpa, rnf212, dnah2, stag3, gopc, nanos1, cldn2, tex14, esrrgr, cftr, ccdc157, bckdk, zmynd15, ndst1, fbxo43, cfap69, dnah12,
cfap52, dnah1, pdha1, XB5723326, lrrc23, cdc34, ift74, msh4, ndst3, LOC116411715, ak9, LOC108647852, ppp4c, shoc1, cfap206, isyna1, rbbp4, scaper, dnah10, XB5892359, cfap44, znf622, ttc29, catip, dmc1,
dnali1, mns1, tekt3, stk33, six6os1, septin4, cfap43, ube2g1, ppp2r3c, ndst2, armc2, esrrg, qrich2, msh5, dynlt2b, poc1b, agfg1, spag17, taf4b, taf7L, mast4, brdt, XB5868338, LOC100497408, nr5a1,
spata20, drc1, atg4d, ercc1, srsf6, hnrnpl, syce1, ak7, hsp90b1, acr.2, aurkb, ttc21a, ddx3x, dzip1, xrcc2, cfap58, dmrt2, LOC100490933, esrrb, yipf7, wdr19, ndst4
